# solute:proton symporter activity

Organism: Mus musculus
Source: Gene Ontology annotations
Aspect: molecular function
Evidence codes: IEA electronic annotation; ISO sequence orthology; ISS sequence or structural similarity

Enables the transfer of a solute or solutes from one side of a membrane to the other according to the reaction: solute(out) + H+(out) = solute(in) + H+(in).

Genes annotated directly (3):
- Ctns (cystinosis, nephropathic): enables, ISS; IEA; ISO
- Slc11a2 (solute carrier family 11 (proton-coupled divalent metal ion transporters), member 2): enables, IEA; ISO
- Slc16a1 (solute carrier family 16 (monocarboxylic acid transporters), member 1): enables, ISS; ISO; IEA

Further genes annotated to more specific terms (19):
- Slc15a1 (solute carrier family 15 (oligopeptide transporter), member 1)
- Slc15a2 (solute carrier family 15 (H+/peptide transporter), member 2)
- Slc15a4 (solute carrier family 15, member 4)
- Slc16a3 (solute carrier family 16 (monocarboxylic acid transporters), member 3)
- Slc17a5 (solute carrier family 17 (anion/sugar transporter), member 5)
- Slc25a18 (solute carrier family 25 (mitochondrial carrier), member 18)
- Slc25a22 (solute carrier family 25 (mitochondrial carrier, glutamate), member 22)
- Slc25a3 (solute carrier family 25 (mitochondrial carrier, phosphate carrier), member 3)
- Slc26a11 (solute carrier family 26, member 11)
- Slc2a13 (solute carrier family 2 (facilitated glucose transporter), member 13)
- Slc2a4 (solute carrier family 2 (facilitated glucose transporter), member 4)
- Slc36a1 (solute carrier family 36 (proton/amino acid symporter), member 1)
- Slc36a2 (solute carrier family 36 (proton/amino acid symporter), member 2)
- Slc36a3 (solute carrier family 36 (proton/amino acid symporter), member 3)
- Slc45a1 (solute carrier family 45, member 1)
- Slc45a2 (solute carrier family 45, member 2)
- Slc45a3 (solute carrier family 45, member 3)
- Slc45a4 (solute carrier family 45, member 4)
- Slc46a1 (solute carrier family 46, member 1)

Identifier: GO:0015295
Synonyms: solute:hydrogen symporter activity
Parent terms: is a proton transmembrane transporter activity; is a solute:monoatomic cation symporter activity
Child terms with annotated genes: amino acid:proton symporter activity (5); carbohydrate:proton symporter activity (5); myo-inositol:proton symporter activity (1); sulfate:proton symporter activity (1); phosphate:proton symporter activity (1); peptide:proton symporter activity (3); sialic acid:proton symporter activity (1); lactate:proton symporter activity (2); succinate:proton symporter activity (1); folic acid:proton symporter activity (1)
